synaptic vesicle
Homo sapiens, Gene Ontology annotations

A secretory organelle, typically 50 nm in diameter, of presynaptic nerve terminals; accumulates in high concentrations of neurotransmitters and secretes these into the synaptic cleft by fusion with the 'active zone' of the presynaptic plasma membrane.

Identifier: GO:0008021
Parent terms: is a exocytic vesicle; part of presynapse
Child terms with annotated genes: synaptic vesicle membrane (141); synaptic vesicle lumen (1)
Aspect: cellular component
Evidence codes: IBA biological aspect of ancestor; IDA direct assay; IEA electronic annotation; ISS sequence or structural similarity; NAS non-traceable author statement; TAS traceable author statement

Genes annotated directly (77):
- PSMD6 (proteasome 26S subunit, non-ATPase 6): located in, NAS PMID:37228199
- PSMC5 (proteasome 26S subunit, ATPase 5): located in, NAS PMID:37228199; IEA
- PSMB5 (proteasome 20S subunit beta 5): located in, NAS PMID:37228199
- CDK16 (cyclin dependent kinase 16): colocalizes with, ISS; IBA; IEA
- PSMA5 (proteasome 20S subunit alpha 5): located in, NAS PMID:37228199
- PSMB4 (proteasome 20S subunit beta 4): located in, NAS PMID:37228199
- ADRM1 (ADRM1 26S proteasome ubiquitin receptor): located in, NAS PMID:37228199
- PSMA2 (proteasome 20S subunit alpha 2): located in, NAS PMID:37228199
- SYN3 (synapsin III): located in, TAS PMID:9539796; IEA
- PSMA1 (proteasome 20S subunit alpha 1): located in, NAS PMID:37228199
- AP2M1 (adaptor related protein complex 2 subunit mu 1): is active in, IBA; IEA
- TOR1A (torsin family 1 member A): located in, IDA PMID:21102408; IEA
- TPRG1L (tumor protein p63 regulated 1 like): is active in, IBA | located in, ISS; ISS PMID:17869247
- SV2C (synaptic vesicle glycoprotein 2C): located in, TAS PMID:15217342; IEA
- PSMD2 (proteasome 26S subunit ubiquitin receptor, non-ATPase 2): located in, NAS PMID:37228199; IEA
- SYP (synaptophysin): located in, IEA; ISS (part of brain)
- COPS4 (COP9 signalosome subunit 4): is active in, IBA | located in, IDA PMID:21102408; IEA
- PSMC3 (proteasome 26S subunit, ATPase 3): located in, NAS PMID:37228199
- PSMD1 (proteasome 26S subunit, non-ATPase 1): located in, NAS PMID:37228199
- PSMC2 (proteasome 26S subunit, ATPase 2): located in, NAS PMID:37228199
- PSMB6 (proteasome 20S subunit beta 6): located in, NAS PMID:37228199
- HCRT (hypocretin neuropeptide precursor): located in, TAS PMID:9419374
- PSMD3 (proteasome 26S subunit, non-ATPase 3): located in, NAS PMID:37228199; IEA
- PSMB1 (proteasome 20S subunit beta 1): located in, NAS PMID:37228199
- SNAPIN (SNAP associated protein): is active in, IBA | located in, TAS PMID:10195194; IDA PMID:21102408
- SEPTIN5 (septin 5): is active in, IBA | located in, IDA PMID:10321247
- SV2B (synaptic vesicle glycoprotein 2B): located in, TAS PMID:15217342; ISS; IEA
- CLCN3 (Cl-/H+ antiporter 3): is active in, IBA | located in, IDA PMID:11182090
- CLN3 (CLN3 lysosomal/endosomal transmembrane protein, battenin): located in, IDA PMID:10332042; IDA PMID:11590129
- RAB3A (RAB3A, member RAS oncogene family): is active in, IBA | located in, TAS PMID:9194562; ISS (part of hippocampal neuron); ISS (part of brain); IEA
- PSMD13 (proteasome 26S subunit, non-ATPase 13): located in, NAS PMID:37228199
- VTI1B (vesicle transport through interaction with t-SNAREs 1B): located in, ISS (part of brain); IEA
- PSMC1 (proteasome 26S subunit, ATPase 1): located in, NAS PMID:37228199
- PSMD11 (proteasome 26S subunit, non-ATPase 11): located in, NAS PMID:37228199
- PSMA6 (proteasome 20S subunit alpha 6): located in, NAS PMID:37228199
- DMXL2 (Dmx like 2): is active in, IBA | located in, IDA PMID:11809763
- COPS5 (COP9 signalosome subunit 5): located in, IDA PMID:21102408; IEA
- RAB5A (RAB5A, member RAS oncogene family): located in, ISS (part of hippocampal neuron)
- PSMD4 (proteasome 26S subunit ubiquitin receptor, non-ATPase 4): located in, NAS PMID:37228199
- RPH3A (rabphilin 3A): located in, TAS PMID:10099709
- SYN1 (synapsin I): located in, TAS PMID:16141272; IEA
- PSMD7 (proteasome 26S subunit, non-ATPase 7): located in, NAS PMID:37228199
- PSMC4 (proteasome 26S subunit, ATPase 4): located in, NAS PMID:37228199
- BSN (bassoon presynaptic cytomatrix protein): located in, ISS
- PSMA4 (proteasome 20S subunit alpha 4): located in, NAS PMID:37228199
- SYNGR3 (synaptogyrin 3): is active in, IBA | located in, ISS; IEA
- SYT11 (synaptotagmin 11): located in, TAS PMID:21563316; ISS (part of presynapse; part of hippocampal neuron; part of CA1 field of hippocampus; part of axon terminus)
- SLC4A8 (solute carrier family 4 member 8): located in, ISS (part of brain; part of presynapse; part of axon terminus); IEA
- PSMD12 (proteasome 26S subunit, non-ATPase 12): located in, NAS PMID:37228199; IEA
- PSMD14 (proteasome 26S subunit, non-ATPase 14): located in, NAS PMID:37228199; IEA
- TMEM230 (transmembrane protein 230): is active in, IBA | located in, IDA PMID:27270108; IEA
- GRIN1 (glutamate ionotropic receptor NMDA type subunit 1): located in, ISS
- PSMB7 (proteasome 20S subunit beta 7): located in, NAS PMID:37228199
- PSMB3 (proteasome 20S subunit beta 3): located in, NAS PMID:37228199
- AMPH (amphiphysin): is active in, IBA | located in, TAS PMID:1628617
- BRSK1 (BR serine/threonine kinase 1): located in, TAS PMID:26444684; TAS PMID:27626661; ISS; IEA
- SYT7 (synaptotagmin 7): is active in, IBA | located in, ISS
- SYT12 (synaptotagmin 12): colocalizes with, IEA
- RAB11B (RAB11B, member RAS oncogene family): located in, ISS
- PSMA3 (proteasome 20S subunit alpha 3): located in, NAS PMID:37228199
- VAMP2 (vesicle associated membrane protein 2): located in, TAS PMID:10099709; ISS; ISS (part of brain)
- SEM1 (SEM1 26S proteasome subunit): located in, NAS PMID:37228199
- TRAPPC4 (trafficking protein particle complex subunit 4): located in, IEA; ISS PMID:11018053
- PSMB2 (proteasome 20S subunit beta 2): located in, NAS PMID:37228199
- SV2A (synaptic vesicle glycoprotein 2A): located in, TAS PMID:15217342; IEA
- SYT1 (synaptotagmin 1): located in, TAS PMID:11438518; IEA
- SNCAIP (synuclein alpha interacting protein): located in, TAS PMID:21563316
- KIRREL3 (kirre like nephrin family adhesion molecule 3): part of, IDA PMID:25902260
- PSMD8 (proteasome 26S subunit, non-ATPase 8): located in, NAS PMID:37228199; IEA
- PPT1 (palmitoyl-protein thioesterase 1): located in, IDA PMID:12483688; IEA
- SLC6A17 (solute carrier family 6 member 17): is active in, IBA | located in, ISS; IEA
- APBA1 (amyloid beta precursor protein binding family A member 1): located in, TAS PMID:9753324
- SLC30A3 (solute carrier family 30 member 3): located in, IDA PMID:26647834; TAS PMID:8962159
- SLC18A2 (solute carrier family 18 member A2): located in, TAS PMID:21563316
- PSMC6 (proteasome 26S subunit, ATPase 6): located in, NAS PMID:37228199; IEA
- VTI1A (vesicle transport through interaction with t-SNAREs 1A): located in, ISS; ISS (part of brain)
- PSMA7 (proteasome 20S subunit alpha 7): located in, NAS PMID:37228199

Genes annotated directly: is active in, IBA (17):
- NTF4 (neurotrophin 4)
- SEPTIN1 (septin 1)
- RAB3D (RAB3D, member RAS oncogene family)
- STX7 (syntaxin 7)
- A8MWL6
- PICALM (phosphatidylinositol binding clathrin assembly protein)
- PICK1 (protein interacting with PRKCA 1)
- SNAP91 (synaptosome associated protein 91)
- NTF3 (neurotrophin 3)
- STX12 (syntaxin 12)
- TSNARE1 (t-SNARE domain containing 1)
- SEPTIN4 (septin 4)
- NGF (nerve growth factor)
- STON2 (stonin 2)
- BDNF (brain derived neurotrophic factor)
- SYNGR4 (synaptogyrin 4)
- STON1 (stonin 1)

Genes annotated directly: is active in, IBA | located in, IEA (6):
- LGI3 (leucine rich repeat LGI family member 3)
- RAB3C (RAB3C, member RAS oncogene family)
- BIN1 (bridging integrator 1)
- SYNGR2 (synaptogyrin 2)
- SYNGR1 (synaptogyrin 1)
- RAB3B (RAB3B, member RAS oncogene family)

Genes annotated directly: located in, ISS; IEA (9):
PRRT2, RNF112, MT3, MME, SLC32A1, MTMR2, SVOP, DLG4, GIPC1

Genes annotated directly: located in, IEA (39):
BACE1 NAPA NDEL1 RABAC1 DNAJC5 SLC40A1 CTTNBP2 SNAP25 LAMP1 HAP1 DISC1 ROGDI GABBR1 SEPTIN6 LRRK2 TH CACFD1 TMED9 SNCA NCSTN KCNK9 BTBD8 SYN2 CADM1 MFF
PRKN PSEN1 SLC17A7 SYPL2 SYNPR SLC17A8 GRIN2A STX1A TRIM9 SYPL1 STXBP5 SLC2A8 PSEN2 IQSEC1

Genes annotated directly: is active in, IEA (10):
- PARK7 (Parkinsonism associated deglycase)
- LAMP5 (lysosome associated membrane protein 5)
- BLOC1S6 (biogenesis of lysosomal organelles complex 1 subunit 6)
- AP1B1 (adaptor related protein complex 1 subunit beta 1)
- PPFIA2 (PPFI scaffold protein A2)
- AP2B1 (adaptor related protein complex 2 subunit beta 1)
- AP3S2 (adaptor related protein complex 3 subunit sigma 2)
- AP3M2 (adaptor related protein complex 3 subunit mu 2)
- VPS45 (vacuolar protein sorting 45 homolog)
- UBE3A (ubiquitin protein ligase E3A)

Shown not to apply (4):
- PTPRN (protein tyrosine phosphatase receptor type N): located in, ISS
- SLC2A13 (solute carrier family 2 member 13): located in, ISS
- SLC30A10 (solute carrier family 30 member 10): located in, IDA PMID:26728129
- SYT11 : located in, ISS

Complexes and other annotated entities (1):
- 30S proteasome complex: located in, NAS PMID:37228199

Further genes annotated to more specific terms (95):
- ABCC8 (ATP binding cassette subfamily C member 8)
- ANP32E (acidic nuclear phosphoprotein 32 family member E)
- ARPC2 (actin related protein 2/3 complex subunit 2)
- ATM (ATM serine/threonine kinase)
- ATP2B1 (ATPase plasma membrane Ca2+ transporting 1)
- ATP6AP1 (ATPase H+ transporting accessory protein 1)
- ATP6AP2 (ATPase H+ transporting accessory protein 2)
- ATP6V0A1 (ATPase H+ transporting V0 subunit a1)
- ATP6V0A4 (ATPase H+ transporting V0 subunit a4)
- ATP6V0C (ATPase H+ transporting V0 subunit c)
- ATP6V0E2 (ATPase H+ transporting V0 subunit e2)
- ATP6V1B1 (ATPase H+ transporting V1 subunit B1)
- ATP6V1B2 (ATPase H+ transporting V1 subunit B2)
- ATP6V1C1 (ATPase H+ transporting V1 subunit C1)
- ATP6V1D (ATPase H+ transporting V1 subunit D)
- ATP6V1E1 (ATPase H+ transporting V1 subunit E1)
- ATP6V1F (ATPase H+ transporting V1 subunit F)
- ATP6V1G1 (ATPase H+ transporting V1 subunit G1)
- ATP6V1G2 (ATPase H+ transporting V1 subunit G2)
- ATP6V1G3 (ATPase H+ transporting V1 subunit G3)
- ATP6V1H (ATPase H+ transporting V1 subunit H)
- BCL2L1 (BCL2 like 1)
- BORCS5 (BLOC-1 related complex subunit 5)
- CALM3 (calmodulin 3)
- CBARP (CACN subunit beta associated regulatory protein)
- CLTA (clathrin light chain A)
- CLTB (clathrin light chain B)
- CPLX3 (complexin 3)
- DGKI (diacylglycerol kinase iota)
- DLG2 (discs large MAGUK scaffold protein 2)
- DMD (dystrophin)
- DNM1L (dynamin 1L)
- DOC2A (double C2 domain alpha)
- DRD2 (dopamine receptor D2)
- DTNBP1 (dystrobrevin binding protein 1)
- DYSF (dysferlin)
- FER1L5 (fer-1 like family member 5)
- GABRA2 (gamma-aminobutyric acid type A receptor subunit alpha2)
- GPR151 (G protein-coupled receptor 151)
- ICA1 (islet cell autoantigen 1)
- KIF1B (kinesin family member 1B)
- MCTP1 (multiple C2 and transmembrane domain containing 1)
- MCTP2 (multiple C2 and transmembrane domain containing 2)
- MYOF (myoferlin)
- OPRD1 (opioid receptor delta 1)
- OPRK1 (opioid receptor kappa 1)
- OTOF (otoferlin)
- PENK (proenkephalin)
- PHAF1 (phagophore assembly factor 1)
- PHF24 (PHD finger protein 24)
- PRRT1 (proline rich transmembrane protein 1)
- PTPRN2 (protein tyrosine phosphatase receptor type N2)
- PTPRS (protein tyrosine phosphatase receptor type S)
- RAB11A (RAB11A, member RAS oncogene family)
- RAB26 (RAB26, member RAS oncogene family)
- RAB27B (RAB27B, member RAS oncogene family)
- RAB5B (RAB5B, member RAS oncogene family)
- RAB5C (RAB5C, member RAS oncogene family)
- RAC1 (Rac family small GTPase 1)
- SCAMP1 (secretory carrier membrane protein 1)
- SCAMP5 (secretory carrier membrane protein 5)
- SEMA4C (semaphorin 4C)
- SEPTIN8 (septin 8)
- SLC17A5 (solute carrier family 17 member 5)
- SLC17A6 (solute carrier family 17 member 6)
- SLC18A1 (solute carrier family 18 member A1)
- SLC18A3 (solute carrier family 18 member A3)
- SLC18B1 (solute carrier family 18 member B1)
- SLC35D3 (solute carrier family 35 member D3)
- SLC35F1 (solute carrier family 35 member F1)
- SLC35G2 (solute carrier family 35 member G2)
- SLC5A7 (solute carrier family 5 member 7)
- SLC6A2 (solute carrier family 6 member 2)
- SLC6A9 (solute carrier family 6 member 9)
- SLC9B2 (solute carrier family 9 member B2)
- STX10 (syntaxin 10)
- STX16 (syntaxin 16)
- STX1B (syntaxin 1B)
- STX6 (syntaxin 6)
- SYNDIG1 (synapse differentiation inducing 1)
- SYT13 (synaptotagmin 13)
- SYT2 (synaptotagmin 2)
- SYT4 (synaptotagmin 4)
- SYT5 (synaptotagmin 5)
- SYT6 (synaptotagmin 6)
- SYT8 (synaptotagmin 8)
- SYT9 (synaptotagmin 9)
- TAFA4 (TAFA chemokine like family member 4)
- TMEM163 (transmembrane protein 163)
- UNC13A (unc-13 homolog A)
- UNC13B (unc-13 homolog B)
- UNC13C (unc-13 homolog C)
- VAMP1 (vesicle associated membrane protein 1)
- WFS1 (wolframin ER transmembrane glycoprotein)
- ZNRF1 (zinc and ring finger 1)
